Organism: Arabidopsis thaliana
Source: miEAA, miRBase Pubmed precursor

microRNAs (2):
- ath-MIR390a
- ath-MIR390b

microRNA set: 15608278
